Gene list: mir192
Species: Homo sapiens
Database: Harmonizome dataset GeneRIF Biological Term Annotations
Set type: biological term
Association: gene-biological term associations from literature-supported statements describing functions of genes
Measurement: association by literature curation

Genes (20):
- BCL2L11 (BCL2 like 11)
- CXCL2 (C-X-C motif chemokine ligand 2)
- DICER1 (dicer 1, ribonuclease III)
- ERCC3 (ERCC excision repair 3, TFIIH core complex helicase subunit)
- ERCC4 (ERCC excision repair 4, endonuclease catalytic subunit)
- ETS1 (ETS proto-oncogene 1, transcription factor)
- MDM2 (MDM2 proto-oncogene)
- MIR100 (microRNA 100)
- MIR125B1 (microRNA 125b-1)
- MIR145 (microRNA 145)
- MIR192 (microRNA 192)
- MIR194-1 (microRNA 194-1)
- MIR215 (microRNA 215)
- MIR30C1 (microRNA 30c-1)
- MIR320A (microRNA 320a)
- MIR34A (microRNA 34a)
- MIR429 (microRNA 429)
- MIR99A (microRNA 99a)
- TP53 (tumor protein p53)
- TYMS (thymidylate synthetase)
